Set: small-subunit processome (GO:0032040)
Species: Saccharomyces cerevisiae
Database: YeastEnrichr library GO Cellular Component 2018
Set type: genes annotated to a Gene Ontology cellular component

Genes (53):
BFR2 BUD21 CDC4 DIP2 ECM16 EMG1 ENP2 FCF1 HCA4 HMO1 IMP3 IMP4 KRR1 LCP5 MPP10 NAN1 NOC4 NOP1 NOP14 NOP56 NOP58 PWP2 RPS14A RPS14B RPS2
RPS6A RPS6B RPS7A RPS7B RPS9A RPS9B RRP5 RRP9 SAS10 SNU13 SOF1 UTP10 UTP11 UTP13 UTP14 UTP15 UTP18 UTP20 UTP21 UTP22 UTP23 UTP25 UTP4 UTP5 UTP6
UTP7 UTP8 UTP9
